Organism: Homo sapiens
Source: Gene Ontology annotations
Aspect: biological process
Evidence codes: IEA electronic annotation; ISS sequence or structural similarity

Genes annotated directly (1):
- APOD (apolipoprotein D): involved in, ISS

Genes annotated directly: involved in, IEA (4):
APOA4, MAP1B, TSPO, MMP2

GO term: peripheral nervous system axon regeneration
The regrowth of axons outside the central nervous system (outside the brain and spinal cord) following an axonal injury.
Identifier: GO:0014012
Synonyms: axon regeneration in peripheral nervous system
Parent terms: is a axon regeneration
